ZNF764 (zinc finger protein 764)
Homo sapiens, ChEA3 tissue library, skin

Content: genes co-expressed with the factor in samples of this tissue

Co-expressed genes (300):
RP1-69E11.3, RBM17P4, RAP1BP2, RP11-727A23.8, PIRT, RP11-730B22.1, MAP4K2, SYF2P1, SDHDP2, GNB3, NEFHP1, NEFH, NEK3, INA, RP11-762H8.2, SPRN, RPL4P6, SLC25A35, AC006033.22, ZNF197, R3HDM1, PCDHA13, CTD-2200P10.1, ATP5PDP4, RPL23AP23,
RP11-480I12.2, TTC21A, LDHAP2, AC024082.4, TIGD5, RP11-195C7.2, RP11-64K10.1, LYG1, IDH3G, PTPMT1, C2CD3, ACAD10, SIGLEC16, ZNF90P1, ZRANB1, AC243687.1, HMGN2P40, AC008850.3, TRMT10C, MICOS10P3, FAM133B, TXLNGY, HRH1, GTPBP3, HDAC8,
MRPL49, SELENOO, ILF2P2, LSG1, MTMR9, RAB11FIP1P1, PPIAP7, RPS19P3, STX16, SYCP2L, HMGB1P38, KIF5A, AP4B1, ADAMTSL2, TM2D2, SAMD11, NCEH1, RPL29P14, ZNF425, IMMP1L, DNMT1, OR7E31P, RP11-606M12.1, AC133965.1, GRIK2,
ADAMTS13, RP11-444E17.6, P3H3, SYAP1, GBP3, RPL36P2, FGF14, KATNA1, RPL32P34, HACD1, SMCO1, SLC17A7, TSC2, OR10V3P, AGAP5, PSD, RP11-571F15.2, ANKRD54, C17orf78, CFHR4, UGT2B4, LBHD1, SPDYE7P, CCDC74A, SEM1,
OAZ2, SLC52A3, BIVM, VPS4A, CARNS1, PPIAP23, TENT4B, RPL23AP34, PKN2, AC006116.27, EEF1E1, RP11-578O24.2, NOL3, CDKN1C, GOLGA8R, KIF7, SPRED3, DALRD3, TRPA1, BATF2, CIAO1, SCLT1, CEP250, GRIK1, LYRM4,
TAS2R14, DBIL5P2, DDX42, BRF2, APOL2, MRPL50, CIDECP1, MRPS12, ZWINT, TANGO2, MTND4LP1, DNAAF6, NDE1P2, AKAP8, DDR2, ERICH1, PDCL3, PSMC2, PTPN4, COA1, EIF1P1, SS18L2, PRAMEF19, TSPYL2, RPL13P2,
SPOCD1, ZNF814, PAGR1, RP11-417N10.3, SMARCA1, CTD-2547L16.3, UBQLNL, HMGB1P8, PPIAL4D, SLC51A, NKIRAS2, TBPL1, MRPL47, BECN1, RP4-800G7.2, DNTTIP1, COLEC11, GPR141, SSX3, RP11-266I3.1, RPL29P25, GP6, VAPA, GCAT, NR2F1,
C1D, KRCC1, CASP16P, SLC22A11, VSTM1, PSPN, RP11-270M14.1, ANKRD20A8P, PLEKHA8P1, NUP210L, RP11-718B12.5, WRAP73, NPM1P24, C16orf95, RP11-12K11.1, SOCS1, OR6R2P, TMEM120B, FRG1CP, RP11-58E21.1, MRPL52, RP4-545C24.5, AP003419.11, MAPK1, LEKR1,
RPA1, PRAM1, OR1J1, CMB9-22P13.1, DIRAS2, RP11-760D2.13, RP1-21O18.3, LRTOMT, H3P44, ZYG11A, SLC25A42, PRKCD, AC079150.2, DRC12, SMPD1, AGAP12P, SPATA21, CCT6A3P, GS1-114I9.3, LRRN2, MRRF, FRMPD3, FAM161A, CTB-159G17.4, HSFY3P,
MAGEB10, AC006335.11, RP1-190J20.2, RERE, ZNF707, CAMK1, RP11-393I2.2, LRFN3, IFT38, SRGAP1, PSMD10P2, DDX51, FTLP10, IGHVII-28-2, ZNF169, RPL3P6, ZBTB40, PPIP5K2, RP11-65E22.2, ABCC6, LYSMD1, ANKRD20A3P, RASL10B, KCNJ11, YPEL1,
ELOCP33, NDUFAF4, HABP4, FRMPD2, IZUMO2, TRAPPC2B, NME2P1, AL132640.1, PAM16, NECTIN4-AS1, NME6, DNAJC25-GNG10, AC017081.1, AC017081.3, RP11-128B16.5, WDR13, ARHGEF10, CRLF2, BSND, TADA2B, RPL21P39, TSSK4, AC111200.2, OCEL1, AHRR,
DAND5, TSGA13, ZNF208, RP11-124D2.7, FLI1, RP11-346J10.3, CHAF1B, CFAP299, AL353898.1, SYNJ1, RP11-345J4.5, GPR4, ZNF808, UBE2R2, MOG, HNRNPA1P38, AC094019.4, RP11-85G20.1, TIMM9P2, TERB2, MTND4P26, HNRNPA1P70, CCDC198, COQ10B, AQP6
